Transcription factor: RORB (RAR related orphan receptor B)
Species: Homo sapiens
Database: TransmiR v3, ChIP-seq

Level 1: binding at a predicted promoter (3):
- hsa-mir-12136
- hsa-mir-10396a
- hsa-mir-3648-2
